Phenotype: Enlarged vertebral pedicles
Species: Homo sapiens
Database: Human Phenotype Ontology gene annotations
Description: Increased size of the vertebral pedicle.
Identifier: HP:0004621
Synonyms: Hyperplastic vertebral pedicles
Parent terms: is a Abnormal vertebral pedicle morphology

Genes with this phenotype in their diseases (1):
- SMAD4 (SMAD family member 4): Myhre syndrome (OMIM:139210, 10/10)
